# regulation of reactive oxygen species metabolic process

Organism: Arabidopsis thaliana
Source: Gene Ontology annotations
Aspect: biological process
Evidence codes: IDA direct assay; IEA electronic annotation; IEP expression pattern; IGI genetic interaction; IMP mutant phenotype

Any process that modulates the frequency, rate or extent of reactive oxygen species metabolic process.

Genes annotated directly (30):
- SOS1 (sodium proton exchanger, putative (NHX7) (SOS1)): acts upstream of or within, IMP PMID:17023541
- AT5G14920 (Gibberellin-regulated family protein): acts upstream of or within, IMP PMID:23378382
- AT5G44585 (uncharacterized protein): acts upstream of or within, IEP PMID:30715439
- GAMMA CA2 (gamma carbonic anhydrase 2): acts upstream of or within, IMP PMID:19326245
- AT5G22270 (uncharacterized protein): involved in, IMP PMID:25330213
- AT1G61660 (basic helix-loop-helix (bHLH) DNA-binding superfamily protein): acts upstream of or within, IMP PMID:25827016
- AT2G01900 (DNAse I-like superfamily protein): involved in, IMP PMID:23658066
- CRY2 (cryptochrome 2): involved in, IEA
- AT3G60800 (DHHC-type zinc finger family protein): acts upstream of or within, IGI with AT4G22750 PMID:26160582
- LBD11 (LOB domain-containing protein 11): involved in, IMP PMID:37264569
- CRY1 (cryptochrome 1): involved in, IDA PMID:25728686; IEA
- AT2G12646 (PLATZ transcription factor family protein): involved in, IMP PMID:31801996
- CLE14 (CLAVATA3/ESR-RELATED 14): acts upstream of or within, IGI with NAC042 PMID:34530165
- OST1 (Protein kinase superfamily protein): acts upstream of or within, IMP PMID:15064385
- KEA1 (K+ efflux antiporter 1): acts upstream of or within, IMP PMID:33485149 | involved in, IEA
- MPK4 (MAP kinase 4): acts upstream of or within, IMP PMID:35365652
- KEA2 (K+ efflux antiporter 2): acts upstream of or within, IMP PMID:33485149 | involved in, IEA
- RCD1 (WWE protein-protein interaction domain protein family): acts upstream of or within, IMP PMID:17023541
- SUMM2 (LRR and NB-ARC domains-containing disease resistance protein): acts upstream of or within, IGI with MPK4 PMID:35365652
- NAC053 (NAC domain containing protein 53): acts upstream of or within, IMP PMID:22313226
- CVL1 (CVP2 like 1): involved in, IMP PMID:21677096
- RD20 (Caleosin-related family protein): acts upstream of or within, IMP PMID:25056921
- NAC042 (NAC domain containing protein 42): acts upstream of or within, IGI with CLE14 PMID:34530165
- AT5G47390 (myb-like transcription factor family protein): acts upstream of or within, IMP PMID:24806884
- RGF1 (root meristem growth factor 1): involved in, IMP PMID:31801996
- JAR1 (Auxin-responsive GH3 family protein): acts upstream of or within, IMP PMID:15064385
- SNF4 (sucrose nonfermenting-like protein): acts upstream of or within, IMP PMID:27472382
- AT4G22750 (DHHC-type zinc finger protein): acts upstream of or within, IGI with AT3G60800 PMID:26160582
- ATB' GAMMA (Protein phosphatase 2A regulatory B subunit family protein): involved in, IMP PMID:25307043
- SPY (Tetratricopeptide repeat (TPR)-like superfamily protein): acts upstream of or within, IMP PMID:18450450

Further genes annotated to more specific terms (34):
ABA4, AIRP1, AT1G05290, AT1G19740, AT1G54410, AT1G56060, AT3G02860, AT4G02820, AT4G03410, AT4G12290, AT4G20860, AT5G65300, ATL63, CDR1, CS26, EDS1, HCF106, LHCB2.1, LHCB2.2, LHCB2.3, LLG2, LLG3, LOL1, LSD1, NFXL1,
NFXL2, NRAMP3, NRAMP4, PAD4, PSB29, RIPK, RPH1, SIK1, TXR1

Identifier: GO:2000377
Synonyms: regulation of reactive oxygen species metabolism; regulation of ROS metabolic process
Parent terms: is a regulation of metabolic process
Regulates: regulates reactive oxygen species metabolic process
Child terms with annotated genes: regulation of hydrogen peroxide metabolic process (13); regulation of superoxide metabolic process (3); regulation of reactive oxygen species biosynthetic process (21); negative regulation of reactive oxygen species metabolic process (6); positive regulation of reactive oxygen species metabolic process (12)
